Gene set: cell-cell adhesion (GO:0098609)
Species: Danio rerio
Database: FishEnrichr library GO Biological Process GeneRIF Predicted zscore
Set type: genes predicted for the term from their co-expression with genes already linked to it

Genes (101):
ackr3b, actn2b, adgra2, ahr2, amotl2a, aqp1a.1, aqp8a.1, bmp10, cav1, cavin1b, ccdc80, cdh5, cldn5a, col12a1a, col12a1b, col18a1a, col1a1b, creb3l2, ctnna1, dlc, dll4, dtnba, dusp6, dysf, ednraa,
egfl7, eng, epas1b, ephb4a, ephb4b, erbb2, erg, esama, fbn3, fermt2, flt1, flt4, frem1b, gas6, gata4, gata5, gna12a, heg1, hspb7, hspg2, il6st, itga5, itgb1a, jag2b, jam3b,
kank3, kdr, kdrl, klf6a, ldb2a, ldb3a, lrp5, ltbp3, macf1a, mcamb, mef2ca, mical2a, mmp11b, mmp15b, msrb3, myh10, myo18aa, myo18ab, myo1cb, myo1ea, net1, notch1b, nppa, pard6gb, plxnb2a.1,
popdc1, popdc2, ppp2r3a, prdm5, quob, rhoua, robo4, rock2a, slit3, sox18, sox7, stab2, tbx20, tbx2b, tgfb2, tgfb3, tie1, tjp1a, tmem88a, tnnt2a, tpm4a, trpv4, vclb, vgll4b, wwtr1,
yap1
